# carbohydrate metabolic process

Organism: Saccharomyces cerevisiae S288C
Source: Gene Ontology annotations
Aspect: biological process
Evidence codes: IBA biological aspect of ancestor; IC inferred by curator; IDA direct assay; IEA electronic annotation; IMP mutant phenotype

The chemical reactions and pathways involving carbohydrates, any of a group of organic compounds based of the general formula Cx(H2O)y.

Genes annotated directly (9):
- RPE1 (ribulose-phosphate 3-epimerase RPE1): involved in, IEA; IBA
- GPP2 (glycerol-1-phosphatase GPP2): involved in, IDA PMID:8662716
- TPS1 (alpha,alpha-trehalose-phosphate synthase (UDP-forming) TPS1): involved in, IDA PMID:1425702; IMP PMID:1425702
- MAL13 (transcription factor MAL13): involved in, IMP PMID:3025617
- PGM1 (phosphoglucomutase PGM1): involved in, IEA; IBA
- PGM2 (phosphoglucomutase PGM2): involved in, IEA; IBA
- PHO13 (4-nitrophenylphosphatase): involved in, IDA PMID:27294321
- ARA1 (D-arabinose 1-dehydrogenase (NAD(P)(+)) ARA1): involved in, IDA PMID:9920381; IMP PMID:9920381
- YMR099C (glucose-6-phosphate 1-epimerase): involved in, IC PMID:16857670; IEA

Genes annotated directly: involved in, IEA (70):
NGK1, SCW11, FBA1, GAL10, NTH2, EXG2, YDR248C, ATH1, MAL32, MNL1, IMA5, MNS1, IMA4, NQM1, STA1, HXK1, EGH1, SCW10, FBP1, XKS1, HXK2, GDB1, PRM15, UTR2, CTS1,
IMA3, PMI40, PGU1, GPD1, SKN1, YHR210C, DCW1, SOL2, TAL1, SOL4, CRR1, ATG26, CDA1, PCM1, IMA2, IMA1, EMI2, GLC3, AMS1, EXG1, SUC2, DFG5, NTH1, YDR109C, ROT2,
MAL12, BGL2, CWH41, MNL2, CRH1, GUT1, SPR1, GLK1, MPA43, SGA1, CTS2, SOL1, SOL3, GPD2, SCW4, CDA2, YNR071C, KRE6, GPH1, YMR196W

Genes annotated directly: involved in, IBA (5):
CIT1, CIT2, CIT3, DOG1, DOG2

Further genes annotated to more specific terms (129):
AAP1, ACO1, ACO2, ADH1, ADH2, ADH3, ADH4, ADH5, ALD2, ALD4, ALD5, ALD6, ALG5, ATG12, ATG18, ATG2, ATG21, ATG3, ATG45, BIG1, CDC19, DAK1, DAK2, DAL7, DPM1,
DSF1, ELM1, ENO1, ENO2, ERR1, ERR2, ERR3, FBP26, FKS1, FKS3, GAC1, GAL1, GAL2, GAL3, GAL4, GAL7, GAL80, GAS1, GAS2, GAS3, GAS4, GAS5, GCY1, GIP2, GLC8,
GLG1, GLG2, GPM1, GPM2, GPM3, GPP1, GRE3, GSC2, GSY1, GSY2, GTB1, GUP1, GUT2, HKR1, HOC1, HSP104, HSV2, ICL1, KAR2, KEG1, KNH1, KRE5, KRE9, LEU2, LLP1,
MAE1, MAL11, MAN2, MDH2, MDH3, MLS1, MNN2, MNN5, MRX18, PBR1, PCK1, PDC1, PDC5, PDC6, PFK1, PFK2, PGI1, PGK1, PPG1, PSA1, PYC1, PYC2, PYK2, RBH2, RBK1,
RBS1, RGT1, RHO1, RKI1, SDL1, SEC53, SHP1, SMI1, SNX4, SOR1, SOR2, STD1, TCO89, TDH1, TDH2, TDH3, TPI1, TPS2, TPS3, TRS65, TSL1, UGP1, XYL2, YHL012W, YIG1,
YJR096W, YPI1, YPR1, ZWF1

Identifier: GO:0005975
Synonyms: carbohydrate metabolism
Parent terms: is a primary metabolic process
Child terms with annotated genes: polysaccharide metabolic process (64); monosaccharide metabolic process (76); hexitol metabolic process (4); glycerol metabolic process (12); glyoxylate cycle (9); oligosaccharide metabolic process (25); carbohydrate biosynthetic process (68); carbohydrate catabolic process (91); carbohydrate phosphorylation (3)
